Organism: Homo sapiens
Source: GTRD 20.06 (part 5 of 6)
Method: at least one ChIP-seq meta-cluster of the factor in the promoter, -1000 to +100 bp from the transcription start site

Bound genes, continued:
ENSG00000281501, C21orf58, PARP11, TRIM35, ENSG00000232603, POP1, NUDT14, LINC00665, TESK2, PREP, RTN4RL1, CCDC34, GGT7, UBE2A, DST, ENSG00000111671, GJB3, NELFE, UQCC5, MRPS5, ENSG00000237166, PHF8, ZSCAN21, INSM2, RHBDD3,
BOP1, RYR1, SPTSSB, LIMS1, AMH, KLK6, NPIPB2, ENSG00000254791, GPC4, PORCN, MPPE1, ADRA2B, PHLDB3, SMYD3, TBC1D22A, ZNF529, ARHGAP21, H2BC26, TRIM21, SYAP1, HOXB-AS3, SLC25A24, TMEM201, ZNF567, FAM13B,
ERAP1, LINC02851, AP1B1, FERMT3, C10orf53, DENND3-AS1, TBK1, PHYHIP, FRY, SH3RF3, POLR1A, KLKP1, HCFC2, ZNF18, ATXN7L3B, PPM1L, TMEM259, LAPTM4A, RNU6-1160P, PDCD10, SMIM29-AS1, FBLN5, ADRM1, ENSG00000255568, CRIPT,
AC092944.1, LOC124902013, PANX1, COX6B1, BRD4, HNF1A-AS1, CDK5RAP2, AC012676.1, SNAI3, ENSG00000258285, ABCC3, ASTN2, ENSG00000197376, RBIS, KIF15, PPIL2, RARA-AS1, FAM193A, DENND4A, POLR3H, TTC28, GGCX, TUBGCP2, CLRN3, TCF20,
KMT5A, NKAPD1, AC018761.3, CDC45, C4orf36, DNAH1, ATP6V0E2-AS1, ENSG00000259595, BRPF3, AC012150.2, HADHB, DEPDC7, TTYH1, ADAM17, METAP2, CCDC107, AC129492.2, TMEM74, PTCD2, PDGFA, ENSG00000259053, MMP11, TEKT2, ENSG00000230658, USP47,
EVA1A, COA6, DNAI3, ABHD16A, PRKAR2B, EPCAM, MIR4309, HOXC-AS1, PLPP6, SEPTIN7-DT, ZSWIM7, ENSG00000233871, SPAG16, SLC24A3, MORC3, PHF21A, SOX10, NDUFAF7, NCBP2L, PPP2R2A, FKRP, STX18-AS1, GSTO1, AC105105.4, TEAD3,
IL6, CXCL1, RAG1, SLC35A5, OR1X5P, SPEG, NHLRC4, CEP170, DGLUCY, VCPKMT, ZNF879, IL12B, ENSG00000246889, ERCC6L2, SYNJ2, C4orf33, HYPK, RP1L1, MMS19, USP11, Z95331.1, LHPP, NIF3L1, FOXJ3, SFSWAP,
LINC02361, PCED1A, LINC03235, CEACAM6, AL109614.1, MIR3659HG, CAPN1, CXXC4, CYB561D2, CENPV, SAXO3, CD68, AVPR1B, NDUFS5, VTA1, DPYSL2, NOS1AP, FSAF1, SPATA1, ENSG00000277099, AC093458.1, BICD2, RNU6-951P, CHDH, ERGIC1,
SEZ6, AC010463.2, COPS9, HSF1, HM13-AS1, GRK2, TCEA3, LYSMD3, UTP15, NAV2-AS4, TNNC2, SYNGR1, PTGIR, CT75, GJB4, BMS1P4, MAEA, ENSG00000283590, PSMC3IP, AC020558.1, INS-IGF2, MAP3K10, PLEKHF2, ENSG00000231991, AC114489.1,
ENSG00000124224, MAP7, SPNS2, RNU1-38P, CWC27, LINC01558, FKBP1A, ENSG00000231808, PCDH1, CATSPERG, UBE2I, RNY4P37, CNTNAP2, ZNF524, ELOA, DDX59-AS1, ENOSF1, CATSPERD, VGLL3, NOP58, FBXL9P, FAN1, AC104472.1, ACADM, RUFY1,
CEP97, BLOC1S5-TXNDC5, HOXB5, MIR5695, AC009495.3, ENSG00000225931, CCDC174, DDAH1, LURAP1, NOVA2, SLC41A3-AS1, GLIS2-AS1, NAV2-AS3, PAQR5-DT, POMGNT1, ENSG00000278572, RPL38, GLRA3, MIR3681HG, AMOTL2, BMI1, GFUS, STAU2, TRMT44, TRAF6,
L3MBTL2, PLRG1, ENSG00000174403, ATP5F1D, PTCHD1, AC005529.1, SLC26A2, LMNTD2, MYO15B, H2BC5, LOC105372430, GTF2H1, PTPN1, LETM1, LINS1, ENSG00000277809, RN7SL274P, KATNB1, ANKRD6, ZNF485, PRDM10-DT, FANCG, FBLIM1, CCDC33, B4GALNT1,
NEUROG3, TMPO-AS1, MYO6, DOHH, IGFL1, HECTD3, MLLT3, PRDX1, DDIAS, ENSG00000228737, ERCC3, CDC50A, GPBAR1, ARMC3, ATP2B4, MYO1H, GRK3-AS1, AC116021.1, ENSG00000271538, BACH2, LOC124904522, ATP5MJ, ITGB8, STX18, ZNF585B,
PIEZO1, RNF32, CFL2, CORO7-PAM16, PANK2, LINC02205, ARHGEF3, KRAS, ENSG00000251131, RFC5, STK11, CCAR1, ANKRD63, GPR55, ENSG00000279957, ENSG00000179141, NDUFB8, PRDM6, AC073046.1, ZNF697, PAFAH2, MIR3689D1, ENSG00000255007, ACSL4, IFIH1,
HDAC6, SAP18, MED13, DNER, B3GALNT2, AC022182.1, SNORD110, MIR378D2HG, ANTXR2, MT-RNR2, EXOSC5, PGAM5, ALOX5, NKX2-1, RNF6, ST8SIA5, ENSG00000260774, SNRPA1, ENSG00000233975, WASHC5, AGO4, ENSG00000264538, MIR5708, CLIP2, BCL2,
BCL2L11, KAAG1, AL512791.1, CHST11, MOSPD3, TMEM168, ENSG00000277496, SETD1A, RNU2-63P, ACAD11, S100PBP, KLF4, BAP1, COLGALT1, AC008035.1, CPAP, PHIP, ACBD3, ENSG00000279925, ANOS1, SPART-AS1, FGFR1OP2, RBFA, ZNF641, EHBP1-AS1,
AL121761.1, OPRM1, TTI2, DDX11L5, TFB2M, MBL1P, CNNM2, CENPI, KRTCAP2, ENSG00000213160, TNFRSF14, APOC1P1, ASAH2B, PIK3C2B, GPRIN1, COMTD1, ZNF644, UNC45B, SMC4, ID1, DDX18, MOB1A, LFNG, ADAMTS10, LOC105369885,
PALD1, BAX, ENSG00000269859, PIR, COL14A1, LOC102724159, MARS2, AC023906.2, DKC1, WWC2-AS2, LINC01944, SEPHS1, TOX, OR51C1, GMPS, DSC2, TMEM192, ZNF83, REXO1, SRA1, RIBC2, ENSG00000273184, STK31, MIR3925, GSDME,
RAET1L, ABTB3, MRPS18C, MANEA-DT, SAMHD1, ENSG00000230385, SYT9, MIR466, FOXP4, DLG3, AC097358.2, BMPER, MID1, ENSG00000246263, CLDN14-AS1, RNF19A, SLC35D1, CERK, RELN, RTN4, TSNAX-DT, UBE2D2, ENSG00000248846, ZNF143, KCTD7,
ABCA15P, LEPR, PGM3, FAM24B, HNRNPH3, FANCA, ZNF843, ZNF3, ENSG00000227398, FAM86DP, RPL34P21, RXFP4, DLGAP1, ZNF503-AS1, KIAA1191, BCKDHA, HIF1A-AS3, MIR212, NDRG4, AVL9, ENSG00000259784, RUSC1-AS1, LRIG3, MIR124-1HG, ZBTB1,
MAPK11, RHBDD1, ENSG00000260910, RPL12, ENSG00000170919, RN7SKP175, ID2, UNC79, AC009292.2, KANSL1-AS1, ZNF14, SLC25A34, AP2M1, PPP3CA-DT, AC011498.2, AL450992.1, KHNYN, ANAPC15, PSMA2, AASDHPPT, EDN2, SLC12A9, ENSG00000145391, ENSG00000259441, MEGF8,
C9orf78, CHST12, ENSG00000198454, TACO1, C17orf100, GKAP1, AP000692.2, FILIP1L, ENSG00000260213, LIX1L, ENSG00000197182, SNORA16A, PKN1, ENSG00000258552, ILDR1, AC005332.1, PRORP, ELSPBP1, BRD1, TMEM175, DUSP19, AL590705.1, KDF1, PACC1, MCIDAS,
AC004233.2, ERICH1, ENSG00000223473, ENSG00000237854, SNRPF, AC004528.2, ATG13, GNG5, TCERG1, GSTZ1, ING5, MIGA2, HACD4, AL360181.1, ATF1, PLXND1, LOC124904039, CHST13, PC, AC007656.2, PFKP-DT, ENSG00000272145, IGBP1, RER1, H1-10,
ULK4, NDUFAF1, ZMYND8, LOC100422399, LINC01574, HYCC2, VPS13A-AS1, DIO3OS, AL512604.3, LINC02453, MRPL22, RNPEPL1, HOXC6, ENSG00000229167, ENSG00000259522, SPTB, CCT2, ENSG00000274915, CSRP2, ASIC3, TTLL3, STK17B, PSMA1, PPP1R42, STRBP,
CPEB4, RRP8, SNX1, ZNF747, ENSG00000145075, CLCC1, SPRR4, MYRF, HAUS2, ZNF710, ENSG00000159216, BAMBI, ALDH7A1, ENSG00000203307, PA2G4, MIR4767, SMIM33, RGMA, NDUFA12, IGHD6-6, PTGR2, LASP1, KCNK1, TFB1M, GALC,
ENSG00000205622, ZNF791, BROX, KRT15, AC005786.2, B3GALNT1, RPL13AP3, ENSG00000265126, KRT71, TSR2, ZNF358, MIR2113HG, CHMP1B, AC099552.3, ARHGEF28, UBE3A, ENSG00000255139, PANO1, TPCN1, BCAR1, PTPN9, TMED10, IFT25, ENSG00000230438, FBXO11,
ENSG00000254086, ENSG00000260000, ROMO1, CDK2AP1, SPHK1, GDAP1, DNAI4, CACNB3, NRBF2, CTBS, ADAM33, GRIN2C, ANKRD36B, SBSN, ZNF35, THOC6, CYP4V2, ENSG00000229559, HEXB, CDC6, MIR3161, LY6S-AS1, TNFRSF25, ESPL1, HYOU1,
RAPGEFL1, LINC01433, ZNF331, PAM16, TPM2, PRKD2, AP3M1, TADA2A, TRIB2, H3-3A, AP3S1, ZNF292, ENSG00000261439, MYO3A, ENSG00000249599, LINC01605, TLCD3A, NBR2, ALKBH4, ENSG00000279198, CCDC14, SLTM, ENSG00000276718, RBP7, BRCA1,
FAM169A, BCAM, TMEM130, CDH23, PIGG, ARMCX2, FBXO38, GCC2, NYNRIN, RASSF4, TUSC3, S100A2, ACSL6-AS1, SLC22A15, CDK5R2, GUSB, HMGA2-AS1, HPGD, GRIN2D, SYCE1L, GREB1, UBE4B, ENSG00000234690, AL807752.2, ZFAS1,
THAP4, ENSG00000254553, ENSG00000262587, EPHX2, SORCS2, CDAN1, BACE1, AL354892.1, RFESD, CCT6B, SCAF8, TMEM102, VKORC1, KLHL2, STON1, ENSG00000279753, GLCCI1, DYNLL2-DT, CNIH4, SOCS2, RFX2, SQOR, DNAJC19, HSPE1, CDNF,
CAP2, USH1C, PRADC1, KRTAP5-AS1, ENSG00000242147, PARPBP, ENSG00000228620, ENSG00000272921, CDC20-DT, AC090181.2, MOXD1, AGPS, PRKAA1, TRPV6, SPATA17, GULP1, COPG2, SLC9A7P1, AC015849.2, IFNAR1, FHIP2A, DPAGT1, HLA-DMA, NEDD8-MDP1, ANKRD55-AS1,
RNU6-501P, AC012150.1, VSTM2B, FHOD3, SMC1B, DYRK1B, XIST, ENSG00000228917, RNF168, SH3BP4, INSR, ENDOD1, ENSG00000235237, AL360268.2, RAB11B-AS1, LINC01322, NAGPA-AS1, RNF11, RDH11, SCARB1, ARL2-SNX15, ENSG00000265451, ENSG00000253320, SLC35D2, ENSG00000233058,
ST8SIA1, SFTPB, CDCA5, LRRFIP1, AL138899.1, HECTD4, AF111167.1, C10orf88, DHX16, DLG4, GALNT13, ENSG00000225969, STXBP2, AC092849.2, SPTBN5, AMACR, PEX3, CACNG6, SLC6A15, NQO2, BIRC7, NFASC, ENSG00000280426, POLD2, EWSAT1,
FAM215A, UBA5, ZFAT, LINC03051, ZBTB26, LENG1, DTL, CANT1, MIEF2, ENSG00000280002, ATP5MF, FMNL1, CACTIN, NBN, C1orf21-DT, SPINDOC, RCCD1, ENSG00000227175, SMIM2-AS1, LIF, VRK1, NID2, TBCC, SMOC2, TUBG1,
AC024451.4, CCDC47, PEX19, COX8A, ATG4A, MOB1B, FTX, AL359881.3, DENND5B-AS1, RAB3D, NDST3, GALNT12, MAP2, SNF8, APAF1, C1orf174, STARD13, GFRA2, STOML1, IMPACT, DHX29, ENSG00000255507, ENSG00000228201, SDK2, IGLV1-44,
EHMT1, MPZL2, CDK7, AQP4-AS1, MBD4, PAXIP1-DT, FIBP, DACT3-AS1, SHH, MATN1, CCZ1, MATN2, CDC25C, PCDHGC3, RAB40B, CELSR3, DHRS4-AS1, MARCHF5, C7orf25, ARNT2, FSIP1, CDC42SE1, PIF1, MC5R, CLCN6,
TMEM198B, MMD2, PIGC, ENSG00000272562, INTS2, TRIM23, GAR1-DT, ECD, SNRPD3, MAMSTR, BMP2K, TMEM18-DT, DNAAF2, NR1H2, PLEKHH3, TDH-AS1, PRRX2, INTS1, BASP1-AS1, HMG20A, RNY4P10, LAPTM4B, SNORD96A, PAQR8, MIR425,
DNAJC7, NOCT, SMURF2, GPKOW, ENSG00000258677, ENSG00000267228, RBL1, TRARG1, CFL1, ENSG00000273571, NDUFAF2, ATOSBP1, ENSG00000256030, ENTPD1, ADGRA1, DNA2, CTNNAL1, SF3B5, RNU6-8, AC022098.2, NCAPD3, DBIL5P, MIR4289, SHKBP1, SNORA14B,
PNMA2, ZFAND3, MAPK8IP3, ENSG00000279122, AC118755.1, AC245014.1, COG8, TNFRSF10B-AS1, LINC00896, NPTX2, SLC25A10, POLR3E, SLC44A2, ADNP2, LRRC3, RASSF7, PRH1-PRR4, NLGN1, DLX3, LMTK3, UIMC1, HIRA, DAND5, PLA2G12A, AC009093.2,
KGD4, MRPL54, H2BC15, ANKRD65, AC003102.1, DCAF6, PSAT1, FAM163A, GPRC5B, NFATC1, PRTN3, SPTBN2, KLHL8, DRG2, F8, MAPK4, VASH2, ZNF614, INIP, SH2D4A, CTNNA1-AS1, RNU6-859P, ELAVL3, TMEM14C, CCDC61,
LOC105373418, LOC105370103, ZFTRAF1, AMHR2, ENSG00000271888, COBLL1, CAPS, COBL, AL133396.2, MAP1LC3B, CCNA2, FAM111A-DT, C10orf95-AS1, DERL3, ENSG00000230021, C6orf141, MICU1, NEK5, ENSG00000226580, AL008718.2, ENSG00000258404, ACTR3, ENSG00000258648, RPRD1A, NOVA1,
GPD1, IGFBP4, NFKBIZ, REXO4, AC132217.1, CCNYL1, ENSG00000227141, AC009961.1, ZDHHC23, AC114956.1, PDXDC1, AC002456.1, SOX18, CCDC117, ELF2, MAPKBP1, GPAT3, DPP8, SND1, VPS4B, IRF2-DT, MIR4654, AL354707.1, PATZ1, AMZ2P1,
KDM5C, ATP2C1, RANBP3L, TMF1, TRIM6-TRIM34, RBM14, DCXR-DT, MILIP, RUMY2, ENSG00000273472, RNF19B, ZHX1, MEMO1P4, BANK1, BCL6B, MGST3, ENSG00000267699, LAMTOR5-AS1, ANKRD28, TEKT5, IRF5, STK4-DT, AC245014.3, RASSF9, LOC105369728,
ZNF804B, SMIM7, FAM234A, BAK1, ENSG00000184414, SCUBE1-AS1, MED13L, PJA2, ICAM3, RASSF1, PLD5, ENSG00000241622, MIR1203, RPL4, PPHLN1, SMIM10, ZFP69B, CFDP1, ANKRD23, MCHR1, CAPZB, AL138767.2, SYT14, ENSG00000273432, AC012313.9,
SYNDIG1L, SH2D3A, LINC01562, AC114271.1, PIGP, ARHGEF37, HOXC9, ANKRD19P, ENSG00000272721, LDHB, PLEKHB2, ZMPSTE24, MAP3K7, AL162464.1, BEGAIN, GOLM1, ENSG00000260851, H2AC21, CMPK1, MARCKSL1, MT-TF, MIDN, NSG1, TNFRSF10D, ENTPD5,
PPM1A, ATF5, IBA57-DT, ENSG00000266904, FIP1L1, SRGAP2C, HEG1, TTC36-AS1, MYOD1, CORO2B, TXLNB, ING2-DT, SLC16A5, CARMIL2, AC024619.2, ENSG00000164616, MIR183, MAPKAPK5-AS1, RPS23, ENSG00000244619, ZNF678, UTP3, TMEM205, HSPB8, AC095057.2,
N4BP1, MRPS15, ST3GAL6, PRR5L, TRIR, G6PD, VAMP3, RMP64, TAF12, ENSG00000259467, ENSG00000271784, ZNF527, KIAA1586, ENSG00000232352, RSL1D1, PDK3, ENO1, AC068724.1, ITGAD, FBLN7, TPRG1L, SRD5A3, PHLDB2, GPC1, ZNF596,
AL591684.1, UNC93B1, MIR4482, TK2, CWF19L1, TMEM186, SKOR1, LOC124900375, ST6GAL1, S100A10, LENG9, TUBB8P1, H2AC25, ENSG00000230641, IL5, LINC00667, SYDE2, SMARCC1, PEX14, MAP2K7, MSH2, SYNPO, ZNF441, ZCCHC4, PSME3IP1,
CHCHD2P1, RTL8B, C1R, ENSG00000274430, SLC24A1, MGARP, ENSG00000274414, FAM234B, CAPN1-AS1, ENSG00000278934, TIAF1, EFEMP1, TPI1P2, ARHGEF19, PRDM16, TRAF5, USP15, NOS2, ARFGEF1, CHML, HCFC1-AS1, SLC41A2, USP25, TRAF4, AL035701.1,
ARID1A, SYT6, RGR, PTPRN2, ENSG00000214999, AC105227.1, ENSG00000225138, ENSG00000255921, EIF3M, LINC02410, AASS, AC078846.1, PROSER1, ZNF608, DUOX2, EFNA3, ENSG00000278966, DYRK1A, AC010776.3, ENSG00000181222, SAP30L, TADA2B, CHAC1, PINX1, STK24,
CDC42, ENSG00000248050, SF3B2, INO80C, DDN, ZNF667, ABCC5-AS1, LINC02730, ZNF461, JAKMIP2-AS1, CIRBP-AS1, DAAM2, DIPK1B, STOX2, KCNIP1-AS1, OSBPL5, SNORA10, ECI2, RAPGEF2, ZNF324B, SEC31A, AC004908.2, SPRY4, PRR3, RELB,
ENSG00000231622, CREBZF, VPS52, UBE2C, ZSCAN18, AC096920.1, SNAP25, CRPPA, KCTD12, DDX39B-AS1, RDH10-AS1, TRAPPC6A, RNF125, ZNF407-AS1, MINAR1, CBFA2T3, ENSG00000223725, GCC1, ZNRD2, HTATIP2, AC099508.1, RAP1GAP, SPC25, PIGK, YKT6,
ENSG00000259867, COIL, MTCL1, ENSG00000257683, RAC3, AC106795.2, RPS6KA1, CEP126, ENSG00000262481, C19orf48P, TMUB2, MT-TG, ENSG00000283201, ERLIN1, EVI5L, HECW1, ZMYM6, HAPLN3, KIF13B, VMP1, WNT7B, GCHFR, AC011840.2, SS18L1, ANKRD42-DT,
NCOA6, VIPR2, PTGES2, EBF1, RBCK1, RAB4A, CSGALNACT1, OBSCN, NUP214, WDR19, MED16, CSNK1G1, UCHL1-DT, GATA2, PDE6G, ENGASE, UBE2B, CTBP1, AC012645.4, ESYT1, AL049539.1, AL023881.1, SYCE3, SUPT6H, MRPL3,
TLCD2, RXFP3, TBCEL, MPPED2, AC087521.3, PCSK2, ECHDC3, MIR4488, TNFRSF21, ZNF862, LOC124901355, ENSG00000231802, HSD17B1-AS1, NFIX, ATG4C, TMEM258, ZC3H6, ENSG00000241690, RTN1, GLS, SUSD1, ENSG00000246250, SCML2, MORN5, ENSG00000253549,
PLIN1, GALNT2, HERC3, TMEM115, LINC02709, ENSG00000248121, IGF2BP3, SHC1, AC068389.2, ENSG00000267121, MRGBP, MROH6, ENSG00000273299, SLC60A2-DT, TAC1, DYNLRB2, NCR3LG1, CCT3, ENSG00000279584, ATRNL1, TUBA4A, POMGNT2, AP000721.2, FOXF2, ZFP36L1,
LOC105373346, PNRC1, ENSG00000283263, CDHR2, MOB3A, COPRS, HOXC13-AS, KIAA1755, AL645939.4, UGP2, ENSG00000255027, AMPH, EPHA1, MIR4531, ENSG00000283229, TACR1, C9orf85, CPNE5, GPR158-AS1, LINC01010, C10orf67-AS1, DPF2, ENSG00000260806, ASTN1, ZSCAN32,
SHISAL2B, INHA, MIR193BHG, ENSG00000235500, ENSG00000248101, P2RX4, BAIAP2, AL133520.1, ZFPM2, LOC101927377, PLEKHG4B, DAPK1, ENSG00000273537, BX322234.2, RBM18, MAPK8IP1, ZBTB42, ZNF225, MIR4326, CRIP2, FABP5P3, MAML1, WNT11, SLC7A8, CNTNAP1,
ENSG00000176124, CLCN5, ENSG00000258666, ZNF285, USP44, ENSG00000273297, AL513314.1, KBTBD6-DT, ZNF721, NUS1, MYBBP1A, PLEKHG1, VAPA, TEKTIP1, ODF4, AL049874.3, AXL, ZNF385A, ENSG00000237265, RPS10, LOC101929536, ATRX, PRKAG2, EPHA5, SERPINA6,
CXorf38, ENSG00000267452, TMEM135, TPGS1, AC005013.1, DNMBP, TTC13, NFIB, LCDR, DENND5A, LRRC8C-DT, OCIAD2, ANK2, NME3, IREB2, PTRH2, ENSG00000224680, ITGA5, AL355483.1, SCN9A, JUND, SV2C, LNCEGFL7OS, NDUFV2, POU3F3,
AC100778.3, MAFB, PRKG1, SIGMAR1, STX5-DT, NPY1R, NICOL1, RN7SKP114, STIM1, LINC03100, MCFD2, ZNF526, TSPAN3, PRELID3BP5, ZFP69, CCDC66, CGN, C1QBP, NHLRC2, BAIAP2-DT, ORAI3, NOVA1-DT, ENSG00000262660, CHRM1-AS1, NECTIN1,
ENSG00000249679, NCALD, GPRIN2, TFRC, CCS, TOLLIP, HLA-A, PCNP, GATM, ACBD5, MYC, AL080276.2, ADORA1, RNU6-338P, SLC25A36, RNVU1-34, CYP11A1, TFCP2L1, TEAD4, ZFC3H1, TAF10, C18orf32, PPIL4, PRPF39-DT, ENSG00000142539,
TMT1A, MRE11, NUDT19, ZNF212, GOLGA5, ABCG2, TNFAIP1, C1orf105, PLSCR3, C12orf43, RAB11FIP5, ENSG00000245958, OMA1, ENSG00000229299, CDKN1A, ARAP2, ENSG00000233825, TLX1NB, KLF16, HEYL, KLHL21, MRPL12, SELENOH, NDRG2, MAD2L2,
SAMD4A, TLN2, RN7SKP92, DNHD1, ENSG00000250654, LEO1, ZNF334, ETV1, PSMC4, RHPN2, VAT1, ZNF587B, ENSG00000269646, CCDC120, KAT5, ENSG00000242797, PDLIM3, ZFHX2, CDK6, PMS2P3, PPP2R3C, ENSG00000267642, RBM4B, LOC105372253, LINC01140,
GJB2, NCAPD2, RAPGEF4, ZNF182, KPTN, METAP1, GARNL3, MIR3181, PGK1, ENSG00000272269, SLC9A3-OT1, ZFP36L2, HARS2, DCBLD1, ZNF37A, IL23A, BEX3, ENSG00000255050, SLC2A8, CPM, ABHD5, AC104564.2, OSBPL11, NADSYN1, MIR551A,
ENSG00000279771, SLC25A33, WASHC4, ENSG00000144785, SNORA63, FAM86HP, MASTL, CLYBL, P2RX2, LINC02003, SUFU, ENSG00000261220, FGFR1, ACP2, INTS5, ENSG00000225850, TXNDC17, DECR2, MIR5787, PTENP1-AS, UBR2, IKZF4, LRRC58, ENSG00000275515, NPTN,
MTA1-DT, IGLV3-6, ALG1L1P, NPC1, PI4KA, UICLM, ENSG00000230124, FTO, FAM216A, AP003119.3, ENSG00000253348, HOXD13, SCLT1, LAT2, RDH13, MAD2L1BP, ERFL, SENP2, ENSG00000279322, NEK4, SYT2, ZNF101, MORF4L2, CNTN2, C19orf81,
MDGA1, RASL10B, GABBR1, ZDHHC18, INSIG2, TIRAP, GIT2, XPNPEP3, TBX18, MALT1-AS1, SAE1, MFSD2A, TNFSF12-TNFSF13, CEMIP, ZSCAN16-AS1, TNFRSF11B, AC104534.1, DTD2, RASEF, SCTR-AS1, ENSG00000236208, RRM1, PRODHLP, TMEM167A, TST,
LPCAT3, BPNT2, CUX1, EIF3F, AAAS, LRIG2, AC112721.2, ELOVL2, KBTBD4, TBXA2R, NSMCE1-DT, ERCC2, TUBD1, LINC02572, CCT6A, TOX4, THSD7A, COL20A1, LINC01586, AC080129.1, PAWR, SRSF10, ATP6V1G2, FAM222A-AS1, AGR2,
CCDC194, KPNA3, NDEL1, PFDN4, RBM10, NOS3, LINC01993, FAM133B, HOGA1, ENSG00000213561, LSS, SNAP47, ZXDC, ENSG00000258777, TKFC, MIR5698, SLFN5, PHLDA3, AL031665.2, NEURL1-AS1, ZNRF3-AS1, GTPBP6, SAMD13, TMEM237, LYPD2,
TIE1, ENSG00000276089, GAREM2, APCDD1, ABTB1, MAGOHB, LTBP1, ZNF274, RPS6KB2, AL691403.2, TMC6, NR1D2, SENP8, ARHGAP11B-DT, SCMH1, RNU6-170P, MARK2P19, SEPTIN3, ENSG00000278334, LUC7L2, GRAMD1B, EXOC5, ASIC1, IDI1, FAAP100,
MRPS7, FJX1, LPCAT1, ENSG00000140650, CCDC138, RETN, TERC, TRIM58, WRNIP1, MIR4453HG, ATG5, GIPR, ENSG00000265257, SPOCD1, RAB14, RRN3P1, INCA1, SHF, TERT, ENSG00000223799, FOXB1, TTC23-AS1, GOLIM4, SEPTIN7P13, FAM227A,
FBXL12, ENSG00000202360, EP400, GSPT1, UVRAG, MRPS18B, AC068790.4, AP000879.2, ENSG00000256646, ADRA2A, SETBP1, PACS1, RMND5B, NREP, ENSG00000255513, ENSG00000235151, ACAD10, OSTF1, RN7SL600P, CEACAM21, WDR54, SMUG1, JMJD1C-AS1, MAST4, ENSG00000267303,
ARHGAP18, HSPA2-AS1, TP73, ZNF775, AL162231.2, ENSG00000248587, IRF9, HINT3, LINC02387, EEF1A1, KCNMB4, L34079.3, CCNG2, AL591845.1, CES5A, POLD1, ACER3, AC113398.2, TBC1D24, ELAPOR1, AGAP2-AS1, RNA5SP531, ZNF652-AS1, RBMS1, RIMKLB,
FASTKD1, ZNF397, RAB40C, TM2D1, SGSM3, RIGI, USP20, XKR9, RNU6-993P, MIR662, MIR3678, COQ9, TTC32, CHORDC1, GINS3, CIAO2B, LINC02815, TPSP2, DNTTIP1, ZNF829, AK4, RPL27, UMAD1, STEAP4, RANBP1,
ENSG00000266933, DCLK1, CPB2-AS1, STIM2, MCAT, HMGA1, CCDC63, SLC25A35, CNOT12, AC020658.5, ATRN, JCAD, GGPS1, TRMT10B, CRIP3, AGO2, PDGFRB, ETNPPL, MIR4710, LINC02202, ENSG00000260170, INTS11, PCBP2, MIMS2, MMP15,
ENSG00000278020, ZDHHC1, CLIP1, NDUFB2-AS1, LINC01549, CAST, FEZF1-AS1, ENSG00000236894, FTL, ENSG00000256237, NSD3, ORC6, LINC00957, NFIA-AS1, ARRDC4, CHGB, POLH, GDF10, LOC124902709, POU4F3, GPR63, PGLYRP4, ZNF142, SS18, TXNRD2,
RPS4XP11, ENSG00000225727, REEP5, AC092807.2, GLI2, STON2, IPMK, ENSG00000254363, MKNK1, AC084211.1, PPIAP46, ARHGAP8, LRRC41, CYBC1, SNCB, MIGA1, CACNA1A, ENSG00000273674, ENSG00000255198, SEC16A, RNU5D-1, GRB10, ZNF296, AC023194.3, BRK1,
NCK1-DT, SH2D3C, TSPYL4, ENDOG, LOC441179, GAU1, HMGCR, TWSG1, ENSG00000233937, PLEKHA5, ENSG00000226478, NXPE3, STYXL1, ZMYM4, ENSG00000223478, REEP1, LOC105369515, TEX10, BATF2, MSANTD2, VMA22, EPHA2, HDHD3, BRF1, PKIA,
ENSG00000258017, DNAJC8, ENSG00000213025, TMEM123-DT, NECTIN3, FAM78A, PLK5, LRRC37A6P, ZBED8L, RPH3AL, MLF2, RC3H1, OAT, MIR6768, FOXN1, ENSG00000279114, TRIM45, LINC01089, ING2, TRIP12, ENSG00000234678, MGLL, ENSG00000225981, HM13-IT1, LINC02693,
HIP1R, BCL2L2, MT-TS2, FANCE, LPP-AS2, MAPK13, LANCL2, RASGEF1B, SCARB2, FBXO24, MIR3667HG, ENSG00000280671, LONRF1, SRF, TNFSF13, ZNF502, SLC12A9-AS1, TACC1, LOC101928053, AHDC1, TAB2, ENOX2, SERP1, SHISA4, C8orf88,
YARS1, EXOSC8, CDC25B, HHIP, ZNF76, HSD11B1-AS1, LSM14B, ENSG00000215838, ZNF365, LINC01108, GABARAPL1, PSMD2, ESR2, PDE2A, RNU6-821P, AP1G1, SMG8, MAVS, RGCC, SAMD10, GNA11, NRCAM, RND1, EPB41L4A, LINC01348,
TTPAL, RIMS1, FAM161B, SKIC2, ENSG00000283515, APLP2, AC098934.4, G3BP1, HSPA12A, TTF1, GPLD1, TARBP2, CDK1, ENSG00000266905, TRAPPC10, ENSG00000269547, TRIM29, RPL22L1, SOST, AC012615.1, CDK17, TSPAN1, PABPC4, ARL2, ENSG00000259319,
MGMT, SNX16, AC246785.3, ZNF700, SUPT4H1, PRDM15, ENSG00000203441, DDHD2, CSTF1, METTL4, KNL1, OSBPL8, CNPY4, GPR157, PSMB1, PCYT2, RBMS3, ENSG00000260404, CATSPER4, UHRF1, RGS12, SRRM2, NDUFC1, AGL, NFIA,
SEMA3B, HAS3, ENSG00000258325, KLHL17, MUC1, TGOLN2, MRPL50, AC100788.1, OVOL2, SIX5, ENSG00000212127, BRD3OS, SRGAP2, ZNF37BP, EGFL7, TMEM150B, PIERCE1, ARHGAP28, UPK1A, RPL7P30, CYP51A1-AS1, JPH4, EMSY, NDFIP2, DCAF13,
FBXO45, DYNC1I1, TMEM41A, CHTF8, SNX21, SLC9A8, DLGAP2, ENSG00000233246, AL844908.2, ARMCX5-GPRASP2, COX6C, ENSG00000230185, AL022328.1, C19orf85, STAMBPL1, HEMK1, CNPY1, NPHP4, RGS8, ENSG00000219993, TRIM67-AS1, TRIM66, FAM91A1, MANBAL, EEF1G,
B4GALT6, IRX5, CLP1, PLEKHA6, TRPS1, TIAM1-AS1, ABL2, TMC4, SGMS2, SUMO2, AC137834.2, ZBTB6, AC012531.1, AC011352.1, ATP1B1, UBQLN4, CIBAR2, DCP2, CFAP126, SNORD55, BLTP2, COCH, RAVER2, ZNF195, ENSG00000235121,
EDRF1-DT, DHX37, NPHP3-AS1, DDIT4, AC010735.2, COX7C, GNMT, CTBP1-DT, DDX54, TKTL1, NRXN3, DUSP14, ADAM8, FAM186A, ENSG00000275198, SGSH, FAM86C2P, INPP4B, ZNF711, MRPL55, ESCO2, ENSG00000214077, CYP17A1, FAM131B, UBE2D3,
CNN3, LBR, RNU6-304P, RHOB, ENSG00000279879, ENSG00000255339, DPH5-DT, TRGV7, AKAP1, LPAR3, ENSG00000259280, ENSG00000258870, FXYD6-AS1, INTS4, STT3B, ERN2, ASGR1, NANS, DCTN2, CALM1, PNP, SLC7A7, DERL1, FRAT1, MAP3K21,
CFAP298-TCP10L, AP003068.1, CSHL1, FHIP1B, POGLUT1, SIRT6, MTHFD2, GOSR2, BCL7A, IRF3, GNAT2, WIPF1, CXXC5, NAIF1, KISS1R, HEXIM2-AS2, ENSG00000267113, PSMD11, SPATA2, USP16, AHNAK2, IDH1, AL583722.2, PIAS4, NDRG3,
ADPRM, ID4, COL17A1, KDELR1, ENSG00000251405, TIMM50, LOXL1-AS1, SPART, VDAC1, LINC02615, KIAA0753, ZNF793-AS1, DDX46, ASB5, TMEM218, VAMP8, HOXA-AS3, AP004609.3, MED15, CHROMR, ENSG00000203804, UACA, ENSG00000265342, CAP1P2, AP1S3,
INO80E, OGFR, VLDLR-AS1, ACYP1, ENSG00000260991, MIR575, KIF1B, DRC3, HAUS4, TBX2, FBXO17, COL4A1, FGFR4, EIF5, IP6K3, ZNF263, TUT7, ENSG00000278918, EIF4ENIF1, RBM11, KCNQ1OT1, MYCNUT, SYNJ2BP-COX16, THYN1, ENSG00000237646,
ENSG00000258465, ERCC6, HBS1L, IMP4, RFNG, NAA38, ENSG00000262001, ENSG00000171570, COL21A1, ENSG00000279699, ZNF582-DT, Z97653.1, ARFGEF2, GSTO2, NKX3-2, VCPIP1, ENSG00000260430, GTF3C5, ENSG00000259348, TSACC, NUP43, TCAP, ETFA, PPP1R1C, MCM9,
ZNF573, PIGM, GLRB, EXOG, RABL6, NUP210, SLC49A4, ENSG00000252211, CSGALNACT2, STAMBP, FAM237B, MIR4449, COL24A1, ZNF417, DNM2, LEMD1-AS1, UNC5B-AS1, OPA3, RYK, RN7SKP276, RASA1, TWF2-DT, GHRHR, DUSP7, ENSG00000182057,
BLMH, DEDD2, RUVBL1, CENPN, FHIP1A-DT, RBPMS2, DDX50, ENSG00000272657, MPPED1, SEC61A1, SPACA6, ENSG00000280232, TEN1-CDK3, SCGB1D2, MNAT1, H3C6, POC1A, NARF-AS2, ENSG00000239523, EFNB3, AMN1, FIRRM, URB1, POLR3B, MOSPD1,
BCR, CCDC197, APTX, AC125807.2, CCNI, SLC29A1, RNU5B-1, NR2F1-AS1, USP35, STAT5A, GON4L, ZNHIT3, LINC00877, SCAND3, IGLV6-57, CDC37, AC016831.1, PYGO1, STXBP1, MYO18A, ENSG00000272525, SPATA12, ZMYM3, HRAS, RPS9,
LRP8, LOC105372725, FBXW7, FAM174A, GGACT, ENSG00000234494, MIR9-3HG, AP005203.1, ATP8B1, ENSG00000263370, ZNF451, NEK6, LRRC71, SKAP2, PKIG, FAM110C, ENSG00000270532, REPIN1, TTC39A-AS1, KANSL3, RNF166, ENSG00000176222, EDEM3, NDUFAF6, SLC44A4,
ENSG00000196096, KMT2A, ELP2, ZHX3, LINC02200, IER2, STAC2, ZNF512, SERINC1, ENSG00000238123, DBN1, WWTR1-AS1, ELMO1, LZIC, FOXL1, MIR574, INVS, FAM111A, AC108868.2, C8G, HIRIP3, KCNQ4, ALDH3B1, WDFY3-AS2, KRTAP5-14P,
HAUS5, MUC6, OR7A5, PLCG1, TMEM38B, PCMTD2, DDX28, VPS50, NME1, CKAP5, KLHL22, COL27A1, NRDC, CDK2, SNAPC3, ZNF7, MPHOSPH6, ENSG00000280073, AL354861.3, ENSG00000229666, PSMB3, LOC100507053, NUAK1, TJP2, TMEM187,
GASK1A, CECR3, RAB33B-AS1, NAA30, MTFR1L, ZCCHC2, WAPL, GABARAP, LYPD6B, U47924.2, COPS2, FYCO1, SNCAIP, AKAP19, SFI1, S100A1, LINC00941, TAF11, CNEP1R1, DCAF5, BAZ1A, CELF3, MT2A, STKLD1, LMO4,
SLFNL1, RP9, AMPD2, LOC105373888, PCNX2, H4C16, YBX1, NTN3, L3MBTL3, PAICS, ARL4A, ENSG00000205794, SERINC3, AC106037.3, RANBP10, B4GALT1, SIDT1, MIR7-3, RWDD4, ENSG00000257303, ENSG00000275503, INO80D, ENSG00000250344, HP1BP3, ICA1L,
WDR20, AC008667.4, ENSG00000226767, SNAPC5, MCRIP1, AC006262.3, ENSG00000267764, IP6K2, PDIA6, LRRC27, LOC101927344, SLC38A2-AS1, PEBP1, CPSF4, SYN3, ENSG00000224614, E4F1, GSAP, STK33, GRIP1, AL391863.2, LOC124906712, MMP24OS, AL109936.2, SLU7,
GALNT3, ERGIC3, TMEM232, VAV2, ANK1, AC073314.1, AL928654.2, FAM135A-AS1, BORCS5, AC135178.4, BHLHE23, LINC01770, PMS2, IL40, LINC01523, CREB3, ASTL, MRPL13, FARP2, AC015802.1, DCTN5, C19orf38, FDFT1, EGFR, ADCYAP1,
VDAC2, METAP1D, TFG, SPATA20, ENSG00000235563, ENSG00000278451, AC138207.4, POLK, PGAP1, FCN3, PIEZO1-AS1, B4GALT3, NUCB1-AS1, ZNF282, DDX5, TRPC7, AMOT, ENSG00000237864, PCIF1, LOC101929269, GRIK3, SNORD101, GCNT1, SCMH1-DT, ANO3,
DRAM2, RNY3, KCNH5, TSTD1, KIF18B, GLI3, CT62, ENSG00000279469, AK5, ENSG00000232789, GPIHBP1, PLOD3, AL663074.1, ENSG00000240063, ENSG00000279422, FH, SAP30BP, ADRB3, ARID2, C11orf65, MT-TL2, SNX14, KIF18A, ROPN1L, ENSG00000224358,
ARFIP1, AC027449.1, GBX2, CDH2, SENP7, KAT6A, H4C4, RGL1, HOXA11, MEF2A, CALY, DNAAF9, CHIC2, PSMD14-DT, GNG10, CTNNBL1, POU6F1, LOC100287808, GUCY1A2, BLOC1S2, AC022007.1, ATAD3B, NAXEP1, ZFX, ZNF709,
MYADM, CDK12, RNA5SP362, ENSG00000175170, SMAP2, FAM204A, DOK4, DYNC2H1, RNF40, PDE6B, DYSF, ENSG00000250174, ZNF696, PANX2, ENSG00000266865, AC091182.2, GSN-AS1, DAW1, RNA5SP146, GPR179, HKDC1, RAB38, ENSG00000280351, TMEM92, ATMIN,
ABCD3, AC254633.1, NUCB2, ZNF585A, PPM1K-DT, RAB35, TACC3, CHCT1, POLDIP3, ZFHX4, WDR25, FBXL6, KBTBD7, PIK3R5, P3H2, AC079834.2, PTPN4, SNORA9, SEC14L1, ARL1, ZNF254, NUP155, RN7SL45P, METTL25B, ARF1,
KRT17, OSER1-DT, PLEKHM3, ENSG00000256514, BRICD5, MICALL2, AP5B1, STK17A, AP3D1, BPNT1, CIAPIN1, BASP1, ENSG00000259863, AC013356.3, KCNA6, IPO5, LINC00682, AC244453.2, KRT86, AL162171.1, HOTAIR, AC022364.1, EIF3B, ENSG00000255145, MAPKAPK5,
COX5B, YIPF1, MIS18BP1, DNAI1, ENSG00000265460, MIR6068, AL645608.7, GDPD5, MBOAT7, ZNF833P, RINL, CFAP52, SUCLA2, CTNND1, ENSG00000283138, TRAK2, COA6-AS1, TAFA4, MIR34C, AC136475.7, KYAT3, MPP3, ENSG00000281808, MRGPRG, ABT1,
LOC124900275, ATP9B, RNU7-27P, LINC00229, UHRF2, PMVK, ZMYND15, SRSF2, MED30, DEPDC1, ENSG00000267653, NUSAP1, NBPF3, TMEM11-DT, ENSG00000225407, PLXNB3, CAMK2D, BMERB1, LYRM4, AP1M2, DISP1, RASD1, SV2A, AC125494.1, CELSR1,
AL161729.1, ZNF184, MSC, ENSG00000279859, IL18BP, MED29, RGP1, CAMTA1, ENSG00000198211, AASDH, TVP23B, ENSG00000228814, DELEC1, ENSG00000256350, IKZF3, NCBP3, GOLGA4, FER1L6-AS1, EBNA1BP2, AL390816.2, SMKR1, MBNL1-AS1, ENSG00000244239, C12orf75, PRRC2A,
SHB, LINC02609, CSTF2T, TMTC3, DHX34, RCC2, ENSG00000214826, TSPAN4, AC084346.1, BMP8B, C5AR1, ENSG00000249216, MUC12-AS1, NPR3, LINC03234, OAZ1, MIR3188, MTOR, FGR, AC010761.5, ZNF319, ENSG00000249116, ENSG00000271119, SLC25A39, ENSG00000248334,
AC121757.1, ENSG00000267737, ENSG00000213525, AC022098.4, DPM1, C20orf96, SSU72-AS1, MAMLD1, ZNF8-ERVK3-1, GALNT11, LETM2, AC004156.1, TEFM, AMER1, CRCT1, B4GAT1-DT, WDR76, TMEM30A-DT, ENSG00000271361, SLC35D3, TRIP10, PCSK5, AC231533.1, MRPL28, ZNF84,
ZBTB46, ALG2, ERRFI1, KRIT1, PRKCH-AS1, ZNF473-AS1, TMTC2, ZNF653, DHDH, ATP13A3, BRSK2, RNPS1, KIF25, ENSG00000256100, KIF3A, CCBE1, LRIG3-DT, ENSG00000214145, MECP2, AC018653.3, SERTAD2, PTPRA, ZP1, TYK2, MTRR,
ZNF75D, TMEM161B-DT, HPS1, SYF2, SRM, ERG28, GM2A, PRKG2-AS1, ENSG00000279689, ENSG00000178081, SAXO5, ENSG00000271443, TMED1, PDE8A, MAGOH-DT, ENSG00000254027, LINC00513, ZMIZ2, ASL, MARCHF6, EPHA6, LMCD1, MIR1286, SLC16A10, TSC22D3

Factor: GLIS1 (GLIS family zinc finger 1)
